Organism: Homo sapiens
Source: Enrichr library Rummagene signatures
Set type: gene sets mined from supplementary tables of open-access papers
Resource: https://rummagene.com/

Labelled up (976):
LAMTOR2, TNMD, LRP2, EIF4A1, SPINK5, NFIA, POLM, MEGF6, RMDN3, SMARCA4, SUPT7L, GPRIN2, KATNAL1, SHROOM4, SURF6, OR2W3, TAF15, DENND4A, NIPAL3, LELP1, RAI1, FGFR1OP2, KIR2DP1, PRSS3P2, PFDN1,
PUM3, ACAT2, HNRNPCL2, ZNF275, KIR2DS4, QKI, UAP1L1, WSB2, DHX38, DCAF13, CACNG1, GFOD1, GNG10, ZBTB39, RSPH3, MGAT5B, SLC16A1, CRABP2, BAHCC1, ENDOD1, KIR3DP1, SH3KBP1, MPV17L, STK3, HECTD1,
CNBD1, AGAP1, FABP5, PLEKHA5, HBD, KRTAP5-7, FJX1, PGLS, UPRT, ERLIN1, GAPDH, CXXC1, MOB1B, HNRNPCL4, CDH24, FAM20A, DYNC2LI1, VASN, VPS33A, CACNG8, ADORA1, NUDT17, KRT78, BIVM, GBP5,
BTF3L4, ZMYM6, TENM1, RPLP0P6, CPLX1, CGREF1, PALM2AKAP2, SLC16A10, CCDC102A, AGPAT2, TBX15, STXBP2, YBX1, DCAF4L1, RPL14, SIRT7, KIR2DL2, TAB2, PMAIP1, GABRA4, DRC3, UQCC1, CAMK2A, TIMP2, AMMECR1L,
RNF166, TIMM8A, CSN2, SESTD1, MICU2, KNDC1, PTPN7, EIF2S1, CATSPER1, WDR5, CAMK1, TSPYL6, RPL13, GNAS, TMCO5A, MAD2L2, REST, MT2A, PRPF19, TOP3A, WDR48, OR51B4, CHST12, HNRNPC, PLPP4,
PLEKHG2, LGALS9C, PNN, SP110, TMED7, APOL1, CDH2, VWA2, MRGPRX3, PPP1CA, EPB41L1, PTPRS, PRPF6, CDC14A, PCDHGC5, LSM12, NEFM, EPHA10, TMEM74B, CTAGE6, DCAF4, RPLP2, CALHM4, CPLX2, CYP4F3,
SFXN5, PTMA, IFT38, NTPCR, MTA1, BCL2L13, PID1, ARPC1B, PTPA, FXYD3, TUBB3, EIF4B, KDM4D, DIAPH2, IMP3, ITM2C, EPS8L2, POLR2J3, LGALS9, SOHLH2, MT3, FAM8A1, BRCC3, FBXO38, PYGO1,
RPL37, KCNAB3, TMA7B, DNAJC30, RPSA2, GRTP1, IL27RA, ATP2A2, ATP6V1G1, RPL5, XRCC1, CBLN1, NT5DC3, KLF11, PRPSAP1, BARHL1, DIDO1, RPS12, ELOA, MARK2, KIAA1191, KIR2DS2, NOL3, RNF125, SACK1C,
H3C15, VPS11, ASNS, CCDC136, SCAMP2, NXNL2, PSMC2, DPP8, RPL10A, RPS4X, ATL2, NME2P1, DLC1, DHODH, ATP11B, SYAP1, AMT, NPAS2, UGT2A3, LRP5, BSG, TBX3, PLIN1, UBR7, DCAF4L2,
SERTAD4, LDLRAD3, WNT5A, PBXIP1, FLT4, KIR2DL3, TPI1, PTGER1, NFE2, HMGN2, UBL3, FBXO7, SET, SMAP2, STARD7, RPP21, NPM1, CNN1, COL19A1, MEOX2, A1BG, SESN1, FOXRED2, MREG, RPL36AL,
ERN2, ZXDB, SGSM2, HNRNPCL1, R3HDM2, LIX1L, NARS1, PSMA7, BBC3, ECE2, NXF2, YWHAH, SLC38A6, CHRM5, KRTAP5-2, TCTN3, KDM4E, UBE2I, SAMHD1, IFNK, AMZ2, CBFA2T3, DEFB123, KLF14, TMED7-TICAM2,
CDC42EP2, NR2F6, PHC3, FRMD4A, TMEM259, EIF3K, MRPS18B, RWDD2A, GALNT16, EID2, CTAGE8, SUMO1, FRAS1, RRAGD, KDM4F, CNTN4, PDE4A, HEMGN, VAMP4, RHOT1, PHLPP1, ALDH16A1, LAMA4, ODC1, DYNC1I2,
HDGF, IL17RC, RBFOX1, C1QTNF1, ADAMTS12, MEGF8, MVB12B, SUSD5, CCDC198, FBXO22, MTRFR, PADI2, MBL2, DHRS7B, SLC27A3, APOL3, TUBGCP6, VGLL3, UBA5, UTF1, GGACT, HIC1, CREBBP, PPP2R5D, PSMG3,
FYCO1, FOSL2, LY6K, ZMYND15, SLC24A2, TIMM23B, HPS4, SLC16A2, IFT81, SINHCAF, ABCD1, CNPY2, RPL32, PRSS3, MRFAP1L1, ABHD17A, GMFG, KIR2DS5, RPS27, SOX1, SNRPA1, GHITM, NYNRIN, IVL, VPS13B,
RALY, TRIM35, ZC3H4, PYHIN1, FH, RASAL1, ESX1, KCNA7, EPN3, PLP1, ZMYND10, WDR38, ZBTB10, TMEM167A, INSL3, PKLR, INSC, IVD, LRPPRC, BBS1, ATF5, PNMT, FYTTD1, FRYL, GCSH,
ITGB1BP1, ZNF367, FAF2, RBM26, UCP3, CREB3L2, KRT6C, KRI1, MTX2, GPC5, NSD3, RPS27A, SLC4A2, TRAK1, CDKN2AIP, ZER1, ATG10, CPT2, CASP9, ITGB2, EEF1AKMT3, ATP1A3, PCDHGC4, SDC3, FYN,
ESRRB, KIAA0232, NAA11, NDUFB8, RFX4, DTX1, SAYSD1, ACTA1, CASKIN1, SPATA2, CCDC80, GLUD1, ZNF646, PLPP2, SLC33A1, NAIF1, ZDHHC13, STAT3, POU2F2, NDUFS4, SELENOT, TSPYL1, TMA7, TBL2, EIF3M,
ALG2, ANO1, PRSS55, KLK15, CABP4, SP6, NKX2-5, ANKS3, VTA1, SIX2, CNOT1, FGFR2, MTFR1, ADGRV1, CSDC2, RPSA, ZXDA, PPP1R14A, FGF12, AGK, MYOM3, TNNT1, HHAT, MYO1G, TUBB,
CRIP2, VSIR, YBX3, BRI3, MRGPRX2, CCDC116, LHX1, SHTN1, ZNF3, NPAT, GNAO1, TTC23, SORCS1, RPS2, SMG9, COX14, SCYL3, SYPL2, ASH2L, PGK1, CITED2, DERL1, ABCF2-H2BK1, NXF2B, PKN3,
NETO2, CD177, FAXDC2, UQCC2, MRGPRX4, TENM4, CCNO, PEX5L, DYNLRB1, DPEP1, ZNF524, KRT6B, DDX41, BEND3, ZCCHC2, MUC3A, GSC2, XPOT, POLR2J, KIAA0513, NCAPD2, TRIM25, POR, KIR2DL5A, OR2AK2,
SETD6, TMEM163, ZNF746, POLR2B, CHRNB3, CIART, TSPAN6, SPPL2A, RAB11FIP1, BHLHE23, NUAK2, ARHGAP6, BTF3, PCBP4, BIN1, UBB, CS, IGFLR1, KIR3DL1, HK2, SMIM8, FARS2, PDE6B, AQP12B, ALKBH4,
KLK8, NAALADL1, LYPD5, PTGES2, H2AC4, RAN, PRDX2, ZNF770, MUC20, SLC29A2, ZFP36L2, DENND6B, YBX2, AARSD1, GNB1L, VDR, NRXN2, KANK4, MIA2, PRSS2, NOM1, EFR3A, NRBF2, GDI2, FABP7,
NEXN, TSKS, ATP6V0E2, KIR3DL2, FKBP2, ZNF180, GOLPH3, CD68, CIDEA, TTLL12, DKK3, KRTAP12-2, KIR2DL5B, SUCLG1, MED19, RELL1, CLSPN, FADD, DIO3, RNF19A, PDCD2L, CNBP, CYB5R2, ZC3H12B, OR52J3,
NPAS1, CSGALNACT2, MAGI2, NLRP4, CHPF, RER1, MTHFD1, PRKX, MANEAL, ELP3, MTSS2, SVIL, INHA, HDDC2, FAU, SPEM2, NEURL4, FLNB, RPS15, AADACL4, DVL3, GLRX2, KIR3DS1, CRELD1, SLC36A4,
GMIP, ANKRD10, TBATA, ATP6AP1, PICK1, PTCD2, PIK3R5, TXNL4A, EPHA1, RXRA, ZNF384, CTAGE1, LDAF1, FOXE1, SEC61B, CACNG6, MIX23, EGR4, HBB, ACTR8, CDT1, COX6A2, EXD2, UBE2NL, PPP2R5C,
NME1-NME2, SLC9A1, STK35, TTC1, MYO18B, SERP2, UFD1, RIBC2, CSDE1, TK1, MRFAP1, DGCR2, SRSF1, MCPH1, ZNF189, WHRN, PSMG2, RETREG1, GSPT2, PRDX6, TBC1D15, PLCE1, SOX15, CCNF, EBI3,
NSMCE1, S100A6, COL4A2, RPL30, ZNF106, PEX16, NAA16, SLC43A2, COL17A1, GLUD2, SULF2, ISCA1, RIPK4, ALDOC, FTL, CELF2, HCFC1, LIMS1, RPS3, TIPE1, TP73, SMC1A, CBLN4, SEPTIN1, FXN,
FAM78B, RTP3, PRSS1, NDC1, MYT1L, PDILT, ABRACL, HRAS, BTN2A3P, RELA, ZBTB40, DPPA4, NKX6-1, SCTR, IFT54, RBCK1, ZFAND2B, PAQR6, YIF1A, ZKSCAN8, PML, CYP4B1, TANC2, SFRP2, KRAS,
ESF1, U2AF1L4, GLB1, ETNK2, ASB11, CAMKMT, RHOB, UBE2N, SLC6A15, DUSP4, LGALS9B, SRPK3, BCL7B, XPO1, QTRT1, GLE1, DNASE2, CA11, CSTF2T, PHYHD1, CCDC169-SOHLH2, PLK3, ITSN2, UBL5, KIR2DS1,
RNF7, CSN1S1, KRTAP5-10, JKAMP, STRN, CTAGE4, NOS3, POU4F2, ULBP2, CDK9, RANGAP1, SOX13, ETNK1, POLR2J2, VCP, PCBP1, RPLP0, SETSIP, RRH, BCL2, TLX2, UQCRC2, KTN1, RASL10A, AQP2,
PHF8, LYVE1, SPTBN1, GPR162, TM4SF4, UGP2, MADCAM1, MAP3K11, FOXI1, TESK1, PTGES3L-AARSD1, FGFR4, EWSR1, PRR15, MUC3B, H2AC8, STMN1, RNF32, HDHD3, CYBA, MTF2, BAG6, H3C13, DR1, BTN2A2,
BAALC, CHURC1, MAPRE3, GAREM1, GSPT1, ABCA3, PRKY, CD99L2, KRTAP12-3, PHF12, RPS20, PTP4A3, ATP13A3, LOXL3, TSEN34, AK2, IFFO2, TCERG1, SNAI2, LIN54, NPNT, ABCF2, IRX6, BPIFA2, JMY,
TMEM243, DNAJB6, ZNF503, SYVN1, ATP6V1C1, CCDC93, C1QTNF3, ULBP3, ARPC2, TAPT1, ARMH3, MT1X, PTER, BTN2A1, CHTOP, RPS24, UBAP2L, MAFA, SPECC1, NEGR1, CTAGE9, RAX, FNDC11, GET3, BBS2,
SH3BGRL3, ALDH2, RPAP2, BRSK1, MPPED1, TM9SF3, FAABTP, WDR35, CLTC, DST, FAM120A, GRB10, RPS6, ITPR1, TRAF3IP2, AQP12A, SRPK1, ST6GALNAC6, KIR2DL4, APOL4, SMIM12, PLPP6, ACSL5, BAG1, CCR10,
MSI1, FABP5P3, HNRNPA3, ELMO1, PIWIL2, GPRC5D, SLC30A5, TNK1, TMEM121B, CAGE1, HNRNPD, SLC25A3, TNPO1, ASCL1, SKIC2, EXOC3L1, PTP4A1, PPM1M, PDIA6, TAPBPL, EMCN, PPARD, ZMAT4, CFAP20, APOL2,
PTMS, LY6D, H3C14, PRDM10, SHISA5, FGA, CLEC7A, OR5M8, MRC2, NME2, CACYBP, MTO1, GGNBP2, EPOR, RERG, SYNM, WNT3, SETDB1, WDR55, MOXD1, SOST, FOXL2, RPL36A, TMEM54, CTAGE15,
EFHC2, ZCCHC10, PARP10, MAST3, PAPOLA, TROAP, SECISBP2, PLAT, CNOT7, GLI2, KANSL3, NACA, CYBRD1, CLCF1, GAL3ST1, ZNF880, MAP4, PDAP1, ZFPM1, ITGB1, TSBP1, NDUFV1, NCOA2, WASHC5, KIR3DL3,
HACL2, DBI, RHOC, LRRC27, LTBR, ULBP1, SRD5A2, TMEM40, SRM, TRIM7, DAB2, NDUFB9, DAZAP2, ELP2, KRT6A, HMOX1, SLC6A8, HMG20B, SMARCA5, MUC16, VDAC2, KLC3, WDR25, PIK3R6, GP1BA,
WNT7B, SPEG, CLDN2, NAA35, THOC2, DKC1, RTN2, MIB2, TRIP6, KLHDC7B, REPS1, ZSCAN18, FCHSD2, MNDA, XYLT1, TIMM23, OTOGL, KIR2DS3, MAPT, TXLNA, IPMK, KIR2DL1, NAPB, FGG, STAT5B,
DCTN3

Gene list: PMC3228557-1471-2164-12-463-S3.XLS-HIP1Si HIPPI up-Gene Symbol
Study: PMC3228557
